Organism: Sus scrofa
Source: Gene Ontology annotations
Aspect: biological process
Evidence codes: IEA electronic annotation

Genes annotated directly: involved in, IEA (4):
MOCS2, MOCOS, GPHN, MOCS1

Further genes annotated to more specific terms (1):
MOCS3

GO term: molybdopterin cofactor biosynthetic process
The chemical reactions and pathways resulting in the formation of the molybdopterin cofactor (Moco), essential for the catalytic activity of some enzymes, e.g. sulfite oxidase, xanthine dehydrogenase, and aldehyde oxidase. The cofactor consists of a mononuclear molybdenum (Mo-molybdopterin) or tungsten ion (W-molybdopterin) coordinated by one or two molybdopterin ligands.
Identifier: GO:0032324
Synonyms: molybdopterin cofactor anabolism; molybdopterin cofactor synthesis
Parent terms: is a molybdopterin cofactor metabolic process; is a organophosphate biosynthetic process
Child terms with annotated genes: Mo-molybdopterin cofactor biosynthetic process (5)
